FOXO4 (Homo sapiens): relations recorded in MSigDB transcription factor motif sets

FOXO4 controls expression of AAK1; AAMDC; AAMP; ABCA6; ABCB1; ABCC1; ABCC5; ABHD17B; ABLIM1; ABLIM3; ABRA; ACACA; ACIN1; ACKR4; ACSL4; ACVR1; ACVR1B; ACVR2A; ADAM12; ADAM28; ADARB2; ADGRF1; ADGRG6; ADGRL1; ADGRL2.
FOXO4 controls expression of ADGRL3; ADISSP; ADO; ADORA1; ADSS2; ADTRP; AFF3; AGBL4; AGBL5; AGL; AGR2; AGTR2; AKAP1; AKAP10; AKAP3; AKR1A1; AKR1E2; AKT1S1; AKT3; AKTIP; ALB; ALDH1A1; ALDH1A2; ALDH8A1; ALOXE3.
FOXO4 controls expression of ALX1; AMFR; AMIGO2; AMOT; ANGPT1; ANGPT2; ANK3; ANKRD28; ANKS1A; ANKS1B; ANKZF1; ANO3; ANXA1; AP1G2; AP1S2; AP4M1; AP5M1; APBA1; APBA2; APC; APLP2; APOA2; APOBEC4; APOM; APP.
FOXO4 controls expression of APPBP2; APTX; AQP11; AQP2; AQP9; ARAF; ARF1; ARFGEF1; ARFIP1; ARHGAP20; ARHGAP42; ARHGAP45; ARHGAP6; ARHGEF38; ARHGEF6; ARID1B; ARID4A; ARID4B; ARID5A; ARL4A; ARL4C; ARMCX6; ARMH4; ARRB2; ARRDC3.
FOXO4 controls expression of ASB7; ASCL2; ASIC2; ASIC4; ASPA; ASTE1; ASXL1; ATF6; ATF7; ATF7IP; ATG9A; ATOH1; ATOH8; ATP10D; ATP1A4; ATP1B2; ATP2A2; ATP5MF; ATP5MK; ATP6V0A1; ATP6V1A; ATXN1; ATXN7L1; ATXN7L2; AXIN2.
FOXO4 controls expression of AZI2; AZIN1; B3GALT2; BAMBI; BARHL1; BARHL2; BBS4; BBS7; BCL11B; BCL2; BCL2L11 [PMID 12637528, 12913110, 14981546, 15824087, 16266983, 16373335 and 9 more]; BCL2L2; BCL6 [PMID 11777915, 15509806, 15577913, 16249378, 16943287, 19549844]; BCL7A; BCL9; BCLAF3; BCOR; BDH1; BDNF; BEND6; BEST2; BEX1; BICD1; BIK; BIN1.
FOXO4 controls expression of BIN3-IT1; BIRC6; BLCAP; BLM; BMF; BMI1; BMP4; BMP5; BMPR2; BMT2; BMX; BNC2; BPTF; BRD3; BRD8; BRINP1; BRIP1; BRPF1; BRS3; BSN; BTBD3; BTF3; BTG1; BTG2; BTG3.
FOXO4 controls expression of BTG4; BUB3; C10orf71; C11orf58; C12orf50; C14orf119; C19orf48P; C1QC; C1QTNF3; C1QTNF7; C1S; C1orf21; C1orf43; C21orf91; C2CD2; C2orf66; C2orf69; C3orf36; C5orf22; C6orf141; C6orf62; CA14; CAB39L; CABP7; CACNA1E.
FOXO4 controls expression of CACNA2D1; CACNA2D2; CACNA2D3; CACNG2; CACNG3; CADM1; CADM2; CADM3; CADPS; CALB1; CALHM5; CALM2; CALN1; CARTPT; CASC2; CASQ2; CAV2; CBFA2T2; CBFB; CBLB; CBLL1; CBLN1; CBX2; CBX6; CCAR2.
FOXO4 controls expression of CCDC112; CCDC117; CCDC14; CCDC28A; CCDC33; CCDC50; CCDC71; CCDC71L; CCDC80; CCDC81; CCDC89; CCDC92; CCIN; CCL3; CCN1; CCNG2; CCPG1; CD24; CD27; CD36; CD38; CD3E; CD40LG; CD68; CD74.
FOXO4 controls expression of CD83; CD96; CDC14B; CDC25A; CDC25C; CDH10; CDH11; CDH12; CDH19; CDH5; CDH6; CDK17; CDK19; CDK2; CDK6; CDKL2; CDKL5; CDKN1B [PMID 10783894, 11094066, 14981546, 15905404, 16266983, 18787071 and 5 more]; CDKN1C; CDKN2C; CDS2; CDX4; CELF6; CEP120; CEP350.
FOXO4 controls expression of CEP41; CEP83; CEP97; CFAP54; CFAP65; CFAP91; CFL2; CFTR; CGGBP1; CHCHD7; CHD1; CHD2; CHD6; CHGA; CHI3L1; CHL1; CHMP1B; CHN1; CHN2; CHRDL1; CHST8; CILK1; CIR1; CITED1; CITED2.
FOXO4 controls expression of CKAP4; CKB; CLC; CLCC1; CLCN5; CLDN18; CLDN5; CLDN7; CLEC1B; CLEC7A; CLINT1; CLIP2; CLK4; CLMP; CLN5; CLPX; CLSTN1; CLSTN2; CLTRN; CLVS1; CMTM6; CNBD2; CNGB3; CNN1; CNNM3.
FOXO4 controls expression of CNOT1; CNOT11; CNOT2; CNPPD1; CNR1; CNTD1; CNTF; CNTNAP4; COA3; COCH; COL1A1; COL1A2; COL4A5; COL4A6; COL8A1; COL9A1; COLEC10; COLEC12; COMMD3; COPZ1; CORO1A; CORO1C; COX7B; CPA2; CPEB3.
FOXO4 controls expression of CPEB4; CPNE1; CPOX; CPS1; CPVL; CRB1; CREB5; CREBL2; CREM; CRH; CRIM1; CRIP2; CRIPT; CRLF1; CRMP1; CRTC2; CRY2; CRYBA1; CRYGS; CSDE1; CSMD3; CSNK1A1L; CSNK1G1; CSNK1G3; CSNK2A1.
FOXO4 controls expression of CSRNP3; CSRP3; CTLA4; CTNNA3; CTNNB1; CTNND1; CTR9; CTSK; CTTNBP2NL; CUEDC1; CUL1; CWF19L2; CX3CR1; CXCL11; CXCL12; CXCL17; CXCR5; CXXC4; CXXC5; CYB561; CYB5D1; CYP26A1; CYP2A7; DAAM2; DAB1.
FOXO4 controls expression of DACT1; DBNDD2; DBP; DCAF11; DCN; DCT; DCUN1D3; DCUN1D4; DCX; DDAH1; DDIT4; DDIT4L; DDX17; DDX25; DDX6; DEDD; DENND1B; DENND2B; DENND2C; DENND4A; DENND4C; DEUP1; DEXI; DFFB; DGKA.
FOXO4 controls expression of DGLUCY; DHRS3; DHX30; DHX32; DHX57; DICER1; DIDO1; DIPK2A; DIXDC1; DKK4; DLC1; DLEU7; DLG2; DLGAP4; DLL1; DLX1; DLX2; DMD; DMP1; DMRTA1; DMXL1; DNAH11; DNAH12; DNAH17; DNAH7.
FOXO4 controls expression of DNAJB14; DNAJB4; DNAJC22; DNAJC5B; DNASE2B; DNER; DOCK11; DOCK4; DOCK9; DPH1; DPM1; DPT; DPYSL4; DPYSL5; DRAM2; DSP; DST; DTNA; DTX2; DUSP1; DUSP4; DUSP6; DUSP8; DYRK1A; DYRK2.
FOXO4 controls expression of DYRK3; DZANK1; E2F8; EAF2; EBAG9; EBF1; EBF2; ECM2; EDA; EDAR; EDC4; EFCAB3; EFEMP1; EFHC2; EFNA1; EFNA4; EFNB1; EGFL6; EGFLAM; EGR1; EGR2; EHBP1; EHD1; EHF; EHMT2.
FOXO4 controls expression of EIF2AK3; EIF2S1; EIF3E; EIF4EBP2; EIF4G1; EIF4G2; EIF4H; ELAVL2; ELAVL4; ELF1; ELF4; ELF5; ELL2; ELOA2; ELOVL4; ELOVL6; EMB; EMCN; EML1; EMP1; EMSY; EMX2; EN2; ENAM; ENC1.
FOXO4 controls expression of ENPP2; ENPP6; ENTPD1; ENTPD3; EP300; EPHA2; EPHA7; EPHB1; EPHB3; EPHB6; EPM2A; EPN1; EPN2; ERBB3; ERBB4; ERBIN; ERG; ESM1; ESR2; ESRP2; ESRRG; ETS1; ETS2; ETV1; ETV4.
FOXO4 controls expression of ETV5; EVA1C; EVL; EVX1; EXD2; EXOC4; EXOC5; EXOSC9; EXT1; EXTL3; EYA1; EZH1; F11R; FABP4; FAIM2; FAM107B; FAM124B; FAM178B; FAM241A; FAM53B; FAM53C; FAM72A; FAM76A; FAM91A1; FANCB.
FOXO4 controls expression of FAR1; FAT1; FBN2; FBXL20; FBXO11; FBXO24; FBXO32 [PMID 15109499, 15125842, 15531760, 20921137, 21389279, 22094330]; FBXW4; FCGBP; FCHSD2; FGA; FGD4; FGF12; FGF13; FGF14; FGF17; FGF20; FGF6; FGF7; FGF9; FGFBP3; FGL1; FHL5; FIGN; FILIP1.
FOXO4 controls expression of FIP1L1; FIRRM; FKBP5; FLI1; FLNC; FLRT3; FLT1; FMNL3; FN1; FNBP1; FNDC7; FOSB; FOSL2; FOXA2; FOXB1; FOXD3; FOXG1; FOXN3; FOXO1; FOXP1; FOXP2; FOXP3; FRMD4A; FRMD5; FRMD6.
FOXO4 controls expression of FRMPD1; FRS2; FRY; FSBP; FSD1L; FST; FSTL1; FSTL5; FUS; FUZ; FXR1; FXYD1; FZD7; G2E3; G3BP2; GAB2; GABARAP; GABARAPL1; GABARAPL2; GABRA1; GABRA2; GABRE; GABRG1; GAD2; GARNL3.
FOXO4 controls expression of GATA2; GATA6; GATB; GCAT; GCC2; GCH1; GFI1B; GFRA1; GGPS1; GHR; GIT1; GKN1; GLB1L3; GLI1; GLRA2; GLRB; GLRX; GLUD2; GMFB; GNAO1; GNAQ; GNAS; GNB4; GNE; GNG11.
FOXO4 controls expression of GNG5; GNL2; GNRHR; GNS; GOLGB1; GP2; GPBP1; GPC3; GPHB5; GPLD1; GPM6A; GPR12; GPR137B; GPR141; GPR15; GPR153; GPR174; GPR18; GPR21; GPR22; GPR39; GPR63; GPR82; GPRC5C; GRAMD1C.
FOXO4 controls expression of GRAP; GRAP2; GRB7; GREB1; GRHL2; GRIA1; GRID2; GRIK2; GRIK3; GRIK4; GRIN2B; GRIPAP1; GRK5; GRK7; GRM3; GRM5; GRM7; GRSF1; GSE1; GSKIP; GSS; GSTCD; GSX1; GTDC1; GTF2A1.
FOXO4 controls expression of GTF2A1L; GTF2B; GTF2F2; GTPBP2; GUCA1A; GUCA1C; GUCY1A2; GUF1; GZMA; H2AZ2; H3-3A; H3-3B; HABP2; HAND1; HAND2; HAPLN1; HAS2; HBP1; HCAR1; HCAR2; HCAR3; HCCS; HCRTR2; HDAC9; HDGF.
FOXO4 controls expression of HEBP2; HECTD2; HECW1; HESX1; HEXIM1; HEY1; HHEX; HHIP; HIBADH; HID1; HIF1A; HIP1R; HIVEP1; HLX; HMBS; HMCES; HMCN1; HMGA2; HMGB2; HMGN2; HMGN3; HNF1A; HNF4G; HNRNPA2B1; HNRNPUL1.
FOXO4 controls expression of HOATZ; HOMER2; HOOK1; HOXA10; HOXA11; HOXA2; HOXA3; HOXA4; HOXA6; HOXA9; HOXB13; HOXB3; HOXB4; HOXB5; HOXB6; HOXB7; HOXB8; HOXB9; HOXC10; HOXC4; HOXC6; HOXC8; HOXD1; HOXD10; HOXD13.
FOXO4 controls expression of HOXD3; HPCAL1; HPSE2; HR; HROB; HS3ST1; HS3ST5; HS6ST2; HS6ST3; HSD17B11; HSPA2; HSPB2; HSPBAP1; HSPG2; HTN1; HTR1B; HTR1D; HTR3A; HTR3B; HTRA4; HYAL2; IBSP; ID1; ID2; ID3.
FOXO4 controls expression of ID4; IFIH1; IGF1; IGF1R; IGFBP1 [PMID 10217147, 10358014, 10913147, 11779849, 16687408]; IGFBP6; IGSF1; IKZF2; IKZF3; IKZF4; IL10; IL13RA1; IL18; IL18R1; IL1RAPL1; IL22RA1; IL31RA; IL36G; IL5RA; IL6ST; IL7R; ILF3; ILRUN; IMMP2L; IMPDH2.
FOXO4 controls expression of ING4; INHBA; INHBC; INMT; INO80D; INPP1; INPP4A; INSIG1; INSR; INSRR; INTS8; IP6K1; IP6K2; IQCB1; IREB2; IRF4; IRF9; IRS1; IRS4; IRX4; ISL1; ISYNA1; ITGA1; ITGA10; ITGA2.
FOXO4 controls expression of ITGA3; ITGAE; ITGB4; ITGB8; ITPR1; ITPR3; JADE1; JADE2; JADE3; JAG1; JARID2; JHY; JMJD1C; JPH3; JPT2; JUP; KANK1; KANSL1L; KAT14; KAT7; KATNAL2; KATNBL1; KBTBD2; KBTBD6; KCMF1.
FOXO4 controls expression of KCNA1; KCNC2; KCNE1; KCNG3; KCNIP2; KCNIP4; KCNJ13; KCNJ15; KCNJ16; KCNJ5; KCNK10; KCNN1; KCNN2; KCNQ5; KCNS3; KCTD6; KDM2A; KDM3A; KDM5A; KDM6A; KERA; KIAA0040; KIAA0586; KIAA2013; KIF20A.
FOXO4 controls expression of KIF20B; KIF2A; KIFAP3; KIRREL1; KITLG; KLC4; KLF12; KLF3; KLF3-AS1; KLF5; KLF7; KLF8; KLHDC2; KLHL13; KLHL24; KLHL3; KLHL40; KLHL41; KLRG1; KMT2A; KMT2C; KMT2E; KRT14; KRT23; KRT34.
FOXO4 controls expression of KRT85; KRT86; KRTAP13-2; KRTAP15-1; KRTAP19-7; KRTAP4-1; KRTAP4-4; KRTAP4-5; KRTAP9-2; KRTAP9-4; KTN1; KY; KYAT1; LAG3; LALBA; LAMA4; LAMC1; LAMC2; LARP1; LBX1; LCP2; LDB1; LDB2; LEMD1; LGSN.
FOXO4 controls expression of LHFPL1; LHX1; LHX4; LHX5; LHX9; LIF; LIMK2; LIN37; LIN54; LINC00114; LINC00173; LINC00314; LINC00470; LINC00597; LINC01465; LINC03122; LINS1; LIX1L; LLGL1; LMO3; LMO4; LONP2; LONRF3; LORICRIN; LOX.
FOXO4 controls expression of LPP; LRCH2; LRCH4; LRFN5; LRP5; LRP6; LRR1; LRRC1; LRRC17; LRRC3B; LRRC8D; LRRN3; LRRTM1; LRRTM3; LRRTM4; LRTM1; LSM14A; LUC7L3; LURAP1L; LY6G6E; LYPD1; LYST; LZTFL1; LZTS2; MAB21L1.
FOXO4 controls expression of MAB21L2; MAB21L3; MACO1; MACROH2A1; MAF; MAFF; MAGEB1; MAGI1; MAGI3; MAML1; MAML2; MAML3; MAN1A1; MANEA; MANF; MAP1B; MAP2K6; MAP3K13; MAP3K20; MAP3K3; MAP4K4; MAP4K5; MAP7; MAP9; MAPK10.
FOXO4 controls expression of MAPK3; MAPK8; MARCHF1; MARCHF3; MARCHF5; MARCKS; MARCKSL1; MARK1; MARK3; MAS1; MASP1; MAT2A; MBNL1; MBNL2; MCCC1; MCF2; MCF2L2; MCM7; MCMDC2; MCRS1; MCTP2; MCUB; MCUR1; MDGA1; MECOM.
FOXO4 controls expression of MECR; MED27; MED8; MEF2C; MEIS1; MEIS2; MEOX1; MEOX2; MEPCE; METTL18; MFAP5; MFGE8; MGAT4A; MGAT4B; MGAT4C; MGLL; MGST3; MID2; MIDEAS; MINDY1; MIR17HG; MIR503HG; MIS12; MISP; MITF.
FOXO4 controls expression of MKRN4P; MLANA; MLLT3; MLLT6; MOCS3; MON1A; MORC4; MORF4; MORN2; MORN4; MOSPD2; MPZ; MPZL1; MPZL2; MRAP; MRC2; MRFAP1; MRGPRF; MRPL1; MRPL11; MRPL2; MRPS18B; MSC; MSI1; MSI2.
FOXO4 controls expression of MSL2; MSL3; MSMB; MST1; MSX1; MSX2; MTF1; MTMR2; MTPN; MTX1; MUSK; MXI1; MYCL; MYF6; MYH2; MYH4; MYH7; MYLK; MYO18A; MYO1E; MYOCD; NAA38; NAALADL2; NABP2; NANOS1.
FOXO4 controls expression of NAP1L1; NAP1L5; NASP; NAV3; NBL1; NCALD; NCAM1; NCDN; NCOA6; NDFIP1; NDP; NDRG1; NDST4; NDUFB2; NDUFB8; NDUFS4; NEDD4; NEFM; NEK1; NEK10; NEK11; NEO1; NEUROD2; NEUROD6; NEUROG1.
FOXO4 controls expression of NEUROG2; NF1; NFATC3; NFE2L2; NFE2L3; NFIA; NFIB; NFIX; NFKBIE; NFS1; NHERF1; NIM1K; NIPAL2; NIPBL; NKD1; NKX2-1; NKX2-2; NLN; NMBR; NMNAT2; NNAT; NNT; NOL4L; NOP10; NOS1AP.
FOXO4 controls expression of NOS3; NOSTRIN; NOVA1; NOX3; NOX4; NPAS2; NPAS3; NPFFR2; NPM3; NPTX1; NPTX2; NPVF; NPY4R; NR1D1; NR2C2; NR2F1; NR2F2; NR3C1; NR4A1; NRAS; NRBF2; NREP; NRG1; NRK; NRN1L.
FOXO4 controls expression of NRP1; NRP2; NRSN1; NSD1; NSD2; NSD3; NSF; NSG2; NSMCE3; NT5C1B; NT5C2; NTF3; NTN1; NTN4; NTRK2; NTRK3; NTS; NUB1; NUBP2; NUDCD1; NUDT10; NUDT11; NUDT3; NUFIP2; NUP54.
FOXO4 controls expression of NXF3; NXN; NXPH3; NYAP1; OGT; OLA1; OLFM1; OLFM4; OLIG3; OMD; OMG; OMP; ONECUT2; OPA3; OPCML; OR10J1; ORC1; ORC4; ORMDL3; OSBPL2; OSBPL5; OSTC; OTP; OTUD5; OTUD6A.
FOXO4 controls expression of OTUD7B; OTULINL; OTX1; OTX2; OXGR1; P2RY2; PAFAH1B3; PAG1; PAGR1; PAICS; PAIP2; PAK3; PAK6; PALLD; PALM; PALMD; PALS2; PAM; PAPLN; PAPPA; PAQR8; PAQR9; PATJ; PAWR; PAX2.
FOXO4 controls expression of PAX3; PAX6; PAXBP1; PBX1; PBX3; PCBP2; PCDH17; PCDH18; PCDH7; PCDH8; PCDHB15; PCF11; PCGF5; PCIF1; PCNA; PCNX1; PCSK2; PCYT1B; PDCD2; PDCD4; PDE3B; PDE4D; PDE6C; PDE7A; PDGFA.
FOXO4 controls expression of PDGFB; PDGFD; PDGFRA; PDGFRB; PDK2; PDK4; PDLIM3; PDLIM4; PDPR; PDZRN4; PELI2; PELO; PENK; PER1; PER2; PET117; PEX5L; PFDN6; PFKFB3; PFKFB4; PGM2; PGRMC1; PHAF1; PHEX; PHF13.
FOXO4 controls expression of PHF21A; PHF23; PHF3; PHF6; PHLPP1; PHOX2B; PHTF2; PIAS1; PIGF; PIK3C2A; PIK3CD; PIK3CG; PIK3IP1; PIK3R1; PIM1; PIM2; PITPNC1; PITX1; PITX2; PKD1L3; PKIA; PKN2; PKN3; PKNOX2; PLA2G4B.
FOXO4 controls expression of PLAG1; PLCB1; PLCB2; PLCXD2; PLD1; PLEKHA5; PLEKHA8; PLEKHH3; PLEKHS1; PLN; PLP1; PLPP3; PLPPR1; PLXDC2; PLXNA2; PMCH; PMEL; PNKD; PNLIPRP2; PNPLA2; PNRC1; POF1B; POLR1C; POLR2L; POLR3F.
FOXO4 controls expression of POPDC3; POU2F1; POU3F3; POU3F4; POU4F1; POU4F2; POU6F2; PP2D1; PPARGC1A; PPAT; PPM1B; PPM1D; PPM1L; PPME1; PPP1CA; PPP1CB; PPP1R10; PPP1R2B; PPP2R1B; PPP2R2B; PPP2R3A; PPP3CB; PPP3R1; PPP4R3B; PPP6R3.
FOXO4 controls expression of PRDM1; PRDM12; PRDM13; PRDM8; PRDX4; PREP; PREPL; PREX2; PRKAG1; PRKAG2; PRKCI; PRKD1; PRKD2; PRKG2; PRKRA; PRMT3; PRMT6; PRMT8; PROX1; PRPF19; PRPF38A; PRPF38B; PRR34; PRRX1; PRSS33.
FOXO4 controls expression of PRUNE1; PRUNE2; PRX; PSD4; PSEN1; PSKH1; PSMA8; PSME4; PSTPIP1; PTCH1; PTCHD1; PTCHD4; PTCRA; PTGR3; PTH1R; PTN; PTOV1; PTP4A3; PTPN21; PTPN22; PTPRD; PTPRM; PTPRU; PTS; PUM1.
FOXO4 controls expression of PURA; PWWP3B; PXK; PYM1; QKI; RAB10; RAB11FIP5; RAB1B; RAB23; RAB30; RAB33A; RAB43; RAB6A; RAB6C; RABGAP1; RABL6; RAD21; RAD23A; RALGPS2; RAMP3; RANBP10; RANBP9; RANGRF; RAP1B; RARA.
FOXO4 controls expression of RARB; RASD1; RASGEF1B; RASGRP3; RASSF2; RASSF6; RASSF8; RBBP4; RBBP8NL; RBFOX1; RBL2 [PMID 11884591, 16493026]; RBM39; RBM4; RBM43; RBM5; RBM8A; RBMS1; RBMS2; RBMXL2; RBP2; RBP3; RCL1; RCOR1; RDH10; RELCH.
FOXO4 controls expression of RELT; REPS2; REST; RETREG2; RFC1; RFTN2; RFX3; RFX4; RGL2; RGS20; RGS3; RGS9; RHBDL3; RHEBL1; RHOB; RHOQ; RHOXF2; RILP; RIOK3; RIT1; RIT2; RMND5A; RNASE4; RNF111; RNF122.
FOXO4 controls expression of RNF13; RNF138; RNF182; RNF214; RNF216; RNF220; RNF38; RNF43; ROBO1; ROBO4; ROCK1; ROGDI; ROMO1; RORA; RORB; RP1; RPL23; RPRD2; RPS15A; RPS27; RPS6KB1; RPUSD2; RPUSD4; RREB1; RRM2B.
FOXO4 controls expression of RRN3; RSF1; RTCB; RTL3; RTL9; RTN1; RUNDC3A; RUNX1; RUNX1T1; RUNX2; RWDD3; RXFP1; RXRB; RXRG; S1PR1; S1PR2; SALL3; SAMD9; SAMM50; SANBR; SAP30; SASH1; SAT1; SATB1; SATB2.
FOXO4 controls expression of SCG3; SCGB3A2; SCML1; SCML4; SCN3A; SCRN3; SCUBE3; SDK1; SDK2; SDR39U1; SEC24B; SEC31A; SEC61A2; SELENBP1; SELENOI; SELENOP; SELPLG; SEMA3A; SEMA4B; SEMA4C; SEMA4G; SEMA5B; SEMA6A; SEMA6C; SEMA6D.
FOXO4 controls expression of SENP6; SEPHS1; SEPTIN4; SERBP1; SERINC3; SERINC5; SERP1; SERPINA6; SERPINB10; SERPINB13; SERPINC1; SERTAD3; SESN2; SESN3; SF3B4; SFMBT1; SFXN4; SGCZ; SGIP1; SGK1; SGTB; SH3BGRL; SH3BP5; SH3BP5L; SH3D21.
FOXO4 controls expression of SH3GL3; SH3GLB1; SHOC2; SHOX2; SHROOM1; SHROOM2; SIK3; SIM1; SIPA1L1; SIRPA; SIX1; SKAP1; SKIDA1; SLAIN1; SLC10A7; SLC12A6; SLC12A8; SLC13A1; SLC16A2; SLC16A6; SLC17A6; SLC18A2; SLC19A2; SLC1A1; SLC22A14.
FOXO4 controls expression of SLC22A2; SLC22A8; SLC24A2; SLC25A12; SLC25A28; SLC26A2; SLC26A6; SLC26A7; SLC26A9; SLC27A1; SLC2A12; SLC30A9; SLC34A2; SLC35B3; SLC36A2; SLC38A2; SLC38A3; SLC38A4; SLC38A9; SLC39A7; SLC40A1; SLC43A2; SLC44A1; SLC49A4; SLC4A1.
FOXO4 controls expression of SLC4A4; SLC4A7; SLC5A2; SLC6A1; SLC6A14; SLC6A20; SLC7A1; SLC7A11; SLC7A3; SLCO1A2; SLIT3; SLITRK1; SLITRK2; SLITRK5; SLITRK6; SLMAP; SLTM; SMAD1; SMAD3; SMAD5; SMAD6; SMARCA2; SMARCA4; SMG1; SMOC1.
FOXO4 controls expression of SMPD3; SMURF2; SNCAIP; SNTB2; SNX18; SOBP; SORBS1; SORBS2; SORBS3; SORT1; SOS1; SOST; SOX2; SOX21; SOX3; SOX5; SOX6; SP1; SP4; SPAG8; SPAG9; SPARCL1; SPAST; SPATA1; SPATA4.
FOXO4 controls expression of SPATS2; SPEF1; SPIN2A; SPMIP6; SPO11; SPON1; SQSTM1; SREK1; SRPK2; SRPX2; SRSF2; SRSF7; SSBP2; SSBP3; SSH2; SST; ST3GAL2; ST6GAL1; ST6GALNAC5; ST8SIA1; STAG1; STAG2; STARD13; STARD5; STAT3.
FOXO4 controls expression of STAT5B; STAT6; STC1; STC2; STIM2; STK33; STK38L; STMN1; STMN2; STOML2; STX16; STX17; STX18; STX6; STXBP3; SULF2; SUMO1; SUN2; SWT1; SYNM; SYT4; SYT6; SYTL2; TAF11; TAF5.
FOXO4 controls expression of TAFAZZIN; TAGAP; TAL1; TAPT1; TAPT1-AS1; TARS2; TAS2R39; TASL; TBC1D10C; TBC1D17; TBCC; TBCCD1; TBL1XR1; TBX3; TBX4; TBX5; TBX6; TCEAL7; TCEAL8; TCEAL9; TCF15; TCF21; TCF4; TCF7L2; TCP11L2.
FOXO4 controls expression of TDRD5; TEAD1; TEAD2; TEAD4; TEK; TENT2; TENT5C; TERB1; TERB2; TEX2; TFAP2A; TFAP2B; TFAP2D; TFAP4; TFB1M; TFDP2; TFEC; TFR2; TGFB2; TGFB3; TGIF1; TGIF2; THBS3; THRA; TIAL1.
FOXO4 controls expression of TIAM1; TIGD4; TIMM9; TJP1; TJP2; TLE1; TLE3; TLK1; TLN2; TLR1; TLX3; TM4SF1; TM9SF3; TMBIM1; TMED10; TMEFF1; TMEM108; TMEM154; TMEM158; TMEM167A; TMEM187; TMEM196; TMEM204; TMEM209; TMEM229B.
FOXO4 controls expression of TMEM50A; TMEM71; TMEM97; TMIGD1; TMOD3; TMPRSS11F; TMPRSS15; TNFAIP8L2; TNFRSF19; TNFRSF21; TNFSF4; TNKS2; TNMD; TNPO1; TNPO3; TNRC6A; TNXB; TOB1; TOM1L2; TOP1; TP53; TP63; TPD52L3; TPGS2; TPH2.
FOXO4 controls expression of TPPP3; TPR; TRAF4; TRDN; TRERF1; TREX1; TRIB1; TRIM14; TRIM45; TRIM63; TRIM8; TRIML1; TRMO; TRMT9B; TRPC4; TRPC5; TRPM3; TRPS1; TSC22D3; TSEN15; TSGA10; TSGA13; TSHR; TSHZ2; TSPAN13.
FOXO4 controls expression of TSPAN2; TSPAN5; TSPAN6; TSPAN9; TSSK2; TTBK2; TTC17; TTC9C; TTN; TUBA1A; TUBG1; TUG1; TWIST1; TWIST2; TXLNG; TXNDC12; TXNIP; TYRO3; UBE2B; UBE2H; UBE2O; UBE2R2; UBE2W; UBE3A; UBE4B.
FOXO4 controls expression of UBL3; UBQLN1; UBR5; UBXN4; UCK2; UGCG; UGGT1; UGT8; ULK1; ULK2; UMOD; UNC13D; UNC80; UNG; UQCRFS1; USF1; USO1; USP2; USP25; USP3; USP49; USP50; USP54; USPL1; UTP15.
FOXO4 controls expression of VAMP5; VAX1; VCL; VCPIP1; VCPKMT; VDR; VEZF1; VGLL1; VGLL4; VIS1; VIT; VLDLR; VPS13B; VSIG1; VSIG2; VSTM2A; VTCN1; VWF; VXN; WAPL; WASF1; WASHC3; WBP1L; WBP2; WBP2NL.
FOXO4 controls expression of WBP4; WDR25; WDR44; WDR46; WDR49; WDR53; WFIKKN2; WIPF1; WNK3; WNT2; WNT5A; WRAP53; WSB2; XAF1; XKRX; XPO7; XRCC4; XRN1; YBX1; YIPF3; YIPF4; YPEL1; YPEL4; YTHDC1; YTHDF3.
FOXO4 controls expression of YY1; ZBED10P; ZBTB18; ZBTB2; ZBTB20; ZBTB37; ZBTB8OS; ZBTB9; ZC3H7A; ZCCHC14; ZCCHC3; ZCWPW1; ZDHHC14; ZDHHC15; ZDHHC22; ZDHHC4; ZEB2; ZFAND5 [PMID 16424905]; ZFHX3; ZFPM2; ZFYVE1; ZFYVE26; ZFYVE9; ZHX2; ZIC1.
FOXO4 controls expression of ZIC2; ZIC4; ZIC5; ZMAT2; ZMAT3; ZMAT4; ZMYM2; ZNF143; ZNF207; ZNF217; ZNF24; ZNF277; ZNF280C; ZNF286A; ZNF362; ZNF384; ZNF385B; ZNF395; ZNF436; ZNF490; ZNF521; ZNF532; ZNF580; ZNF581; ZNF644.
FOXO4 controls expression of ZNF654; ZNF664; ZNF711; ZNF770; ZNF781; ZNF791; ZNF839; ZNFX1; ZNRF2; ZSCAN2; ZSCAN9; ZZZ3.
FOXO4 has its expression controlled by BPTF; ELF1; ETS1; ETS2; FOXF2; FOXN1; GATA1; HIF1A; LMO2; MAZ; MTF1; NRF1; PAX4; PITX2; POU1F1; REPIN1; SP1; SPI1; SPZ1; SRF; SRY; STAT3; TAL1; TCF3; TCF4.
FOXO4 has its expression controlled by TFAP4.